# GO0070544 histone h3 k36 demethylation

Organism: Mus musculus
Source: miEAA, miRWalk GO mature

microRNAs (5):
mmu-miR-136-5p mmu-miR-19b-3p mmu-miR-301b-3p mmu-miR-425-5p mmu-miR-7b-5p
